Organism: Rattus norvegicus
Source: miEAA, GO Annotations indirect mature

microRNAs (3):
- rno-miR-93-5p
- rno-miR-195-5p
- rno-miR-133a-5p

microRNA set: positive regulation of aspartic-type endopeptidase activity involved in amyloid precursor protein catabolic process (GO:1902961)
